Organism: Homo sapiens
Source: ChEA3 tissue library, muscle
Content: genes co-expressed with the factor in samples of this tissue

Co-expressed genes (300):
ABCC9, ZNF383, ACSL6, C5AR2, GTF2IRD2, CATSPER2, RPS6KA5, GABPB2, CASP10, MTO1, HYKK, ZNF506, SLC25A16, ZNF527, SPIB, ZNF429, TCF23, PXMP4, LY9, ZNF674, C2orf92, TTC7B, NANOG, AC024560.3, MCF2L2,
ICA1L, ZBTB25, LRRC74B, HINFP, HCAR1, TAF8, SLC35E3, TMEM192, ATP1A4, ZNF440, SPN, ZNF713, PEX26, HOGA1, ZNF546, MEIOC, P2RX5-TAX1BP3, CEACAM22P, GPR155, SGK3, RP11-111M22.2, PPP5D1P, KIR3DX1, ZNF891, BCAS3,
ZNF169, SCART1, NWD1, MRPS17P1, SPP2, CTCFL, PLPP2, FUT1, SLC60A2, ICE2, SHPRH, RP11-9J18.1, ZNF793, ZNF7, ACOT11, ZNF273, ZNF70, ZNF554, IL12RB1, NPFFR1, CAPS, ZNF445, ZNF280D, NRDE2, RP11-307A17.2,
AKR1B15, RP1-76C18.1, LAIR1, DPH6, ZNF100, ZNF549, C2orf81, COL28A1, CYP4F8, LINC02898, KANSL1L, UGT1A1, ZBTB8B, RPS6KL1, AC073333.1, NFX1, LRRC57, MLANA, SSTR2, CCDC198, MSANTD1, TMEM236, RP11-231P20.2, TCEANC, RP11-386I23.1,
CA5A, ARL17B, ZNF385C, ZC3H12D, HTRA4, SH2D3A, ZNF283, ZNF493, GPLD1, RP11-568K15.1, TCEANC2, FAM221A, NCMAP, DLEU1, RP11-286N22.8, MORN3, BCLAF3, DRC8, CRX, RP11-47I22.4, CHST12, MACROD2, CTD-2554C21.2, RASGRP3, RP5-1000K24.2,
XPNPEP3, HYPK, ZNF791, TSLIG3C, TSEN2, NLRC3, ZNF844, IKZF3, ZNF347, AP3B2, ZNF26, CFAP221, KCNB1, USHBP1, RP11-586D19.1, PKD1L2, TPD52L1, BORCS8, SLC52A1, METTL2B, TSPAN10, CYP1A2, ZNF431, SLC25A45, THAP6,
RP11-526A4.1, LAT2, ACTR3B, ZNF101, SLC4A5, GPALPP1, C15orf40, LRRTM4, RNF125, FGGY, CATSPERG, NR5A2, GADL1, SLC24A4, CYB5R5, MTPAP, SLC14A2, SLFN12L, TMEM116, DGKG, SACK1F, RP5-1063M23.3, PIAS2, UPB1, CCDC30,
ZNF268, MAPKAPK5, ZNF382, SNX29P2, ZNF44, DHODH, GRM6, MPV17L, HERC2P9, WDR97, KIF6, RP11-455G16.1, CCL22, ZNF843, VWA5B1, CFAP74, MYCBPAP, ZNF430, HAMP, ZNF483, ALOX12P2, TRIM73, CDC20B, SFXN5, TMEM182,
RP11-58E21.1, RP11-124L9.2, SEC14L6, CLN3, FAM47E, CIITA, SPATA6L, DISP2, OLA1P3, NLRP12, PLEKHD1, TOGARAM2, RBM28, SLC27A5, COX18, EFCAB3, GTF2IP7, PCDHGA8, BCL2L14, OR7D2, FMO5, AL354822.1, RP1L1, ATP9B, CAPS2,
C12orf76, IZUMO1, PDE12, ACBD7, SCLY, GOLGA8R, ZNF19, MCPH1, C4BPB, ANKLE1, PAAF1, NOPCHAP1, SFXN2, INO80C, ERVW-1, RPAP2, RP11-15J10.8, USP15, PDE6A, RP11-484L7.2, YWHAQP5, DMAC2L, SCAI, OPA3, METTL8,
SANBR, HELB, SPIRE2, TPH2, CYP3A5, N4BP2L2, STRC, CCDC125, PTPN7, MYO15A, ZNF665, NEDD4, UNC79, PSMG4, AC008072.1, RDH16, SPRYD4, CFLAR, KLF8, AGBL3, SIDT1, KALRN, TMC2, MEFV, CATSPERB,
SAG, GSTO2, RIC3, ZNF500, LCN15, CTB-134H23.3, SLC28A2, ABHD1, ETFBKMT, ZNF670-ZNF695, PDZD7, RASEF, NQO2, FRRS1L, SMG1P7, RP11-169L17.3, FAM227A, FBXO48, ACSF3, ZBTB3, POU5F2, NIBAN3, CMSS1, YAF2, KLRK1

Transcription factor: ZNF774 (zinc finger protein 774)
